Organism: Homo sapiens
Source: Enrichr library Rummagene signatures
Set type: gene sets mined from supplementary tables of open-access papers
Resource: https://rummagene.com/

Labelled up (119):
- ABCA1 (ATP binding cassette subfamily A member 1)
- ABCB1 (ATP binding cassette subfamily B member 1)
- ABCC2 (ATP binding cassette subfamily C member 2)
- AKAP12 (A-kinase anchoring protein 12)
- ALPG (alkaline phosphatase, germ cell)
- ALPI (alkaline phosphatase, intestinal)
- ALPP (alkaline phosphatase, placental)
- ANXA1 (annexin A1)
- ANXA10 (annexin A10)
- ARHGAP40 (Rho GTPase activating protein 40)
- ARL14 (ARF like GTPase 14)
- ASPNAT (aspartate N-acetyltransferase)
- BIRC3 (baculoviral IAP repeat containing 3)
- CA2 (carbonic anhydrase 2)
- CALB1 (calbindin 1)
- CAV1 (caveolin 1)
- CAV2 (caveolin 2)
- CAVIN1 (caveolae associated protein 1)
- CC2D2A (coiled-coil and C2 domain containing 2A)
- CCDC136 (coiled-coil domain containing 136)
- CCDC170 (coiled-coil domain containing 170)
- CD55 (CD55 molecule (Cromer blood group))
- CDKN2A (cyclin dependent kinase inhibitor 2A)
- CDKN2B (cyclin dependent kinase inhibitor 2B)
- CEACAM19 (CEA cell adhesion molecule 19)
- CHI3L1 (chitinase 3 like 1)
- CKMT2 (creatine kinase, mitochondrial 2)
- CLGN (calmegin)
- CLIC5 (CLIC family member 5)
- CMYA5 (cardiomyopathy associated 5)
- CPEB4 (cytoplasmic polyadenylation element binding protein 4)
- CREB5 (cAMP responsive element binding protein 5)
- CREBRF (CREB3 regulatory factor)
- CYBRD1 (cytochrome b reductase 1)
- CYP1A1 (cytochrome P450 family 1 subfamily A member 1)
- CYP1B1 (cytochrome P450 family 1 subfamily B member 1)
- DAPP1 (dual adaptor of phosphotyrosine and 3-phosphoinositides 1)
- DENND2C (DENN domain containing 2C)
- DEXI (Dexi homolog)
- DHRS2 (dehydrogenase/reductase 2)
- DHRS9 (dehydrogenase/reductase 9)
- DSG3 (desmoglein 3)
- DTNA (dystrobrevin alpha)
- EDN1 (endothelin 1)
- EEF1A2 (eukaryotic translation elongation factor 1 alpha 2)
- EML6 (EMAP like 6)
- EPHB1 (EPH receptor B1)
- ETS1 (ETS proto-oncogene 1, transcription factor)
- F5 (coagulation factor V)
- FER1L6 (fer-1 like family member 6)
- FRMD3 (FERM domain containing 3)
- FSIP2 (fibrous sheath interacting protein 2)
- GABRB2 (gamma-aminobutyric acid type A receptor subunit beta2)
- GALNT5 (polypeptide N-acetylgalactosaminyltransferase 5)
- GASK1B (golgi associated kinase 1B)
- GJB4 (gap junction protein beta 4)
- H2BC5 (H2B clustered histone 5)
- HELB (DNA helicase B)
- HEPHL1 (hephaestin like 1)
- HPGD (15-hydroxyprostaglandin dehydrogenase)
- HYAL1 (hyaluronidase 1)
- IL18 (interleukin 18)
- IL1RN (interleukin 1 receptor antagonist)
- IL20RB (interleukin 20 receptor subunit beta)
- ITGA2 (integrin subunit alpha 2)
- KLHL15 (kelch like family member 15)
- KRT17 (keratin 17)
- KRT6A (keratin 6A)
- KRT6B (keratin 6B)
- KRT6C (keratin 6C)
- LAMA3 (laminin subunit alpha 3)
- LAMA4 (laminin subunit alpha 4)
- LCP1 (lymphocyte cytosolic protein 1)
- LYST (lysosomal trafficking regulator)
- MARCHF1 (membrane associated ring-CH-type finger 1)
- MCAM (melanoma cell adhesion molecule)
- MEF2C (myocyte enhancer factor 2C)
- MLLT11 (MLLT11 transcription factor 7 cofactor)
- MMP1 (matrix metallopeptidase 1)
- MYLK (myosin light chain kinase)
- NABP1 (nucleic acid binding protein 1)
- NELL2 (neural EGFL like 2)
- NKX6-3 (NK6 homeobox 3)
- NRCAM (neuronal cell adhesion molecule)
- PKIB (cAMP-dependent protein kinase inhibitor beta)
- PLCL1 (phospholipase C like 1 (inactive))
- PRDM1 (PR/SET domain 1)
- RAB32 (RAB32, member RAS oncogene family)
- RNF125 (ring finger protein 125)
- ROBO1 (roundabout guidance receptor 1)
- RPS6KA6 (ribosomal protein S6 kinase A6)
- SCARA3 (scavenger receptor class A member 3)
- SCEL (sciellin)
- SDR16C5 (short chain dehydrogenase/reductase family 16C member 5)
- SEMA6A (semaphorin 6A)
- SERPIND1 (serpin family D member 1)
- SGMS2 (sphingomyelin synthase 2)
- SKIL (SKI like proto-oncogene)
- SLC26A3 (solute carrier family 26 member 3)
- SPOCD1 (SPOC domain containing 1)
- SPON1 (spondin 1)
- SPTSSB (serine palmitoyltransferase small subunit B)
- SYNJ1 (synaptojanin 1)
- TAF13 (TATA-box binding protein associated factor 13)
- TBC1D9 (TBC1 domain family member 9)
- TDRD6 (tudor domain containing 6)
- TFPI (tissue factor pathway inhibitor)
- TMCC3 (transmembrane and coiled-coil domain family 3)
- TNS1 (tensin 1)
- TRANK1 (tetratricopeptide repeat and ankyrin repeat containing 1)
- UTRN (utrophin)
- VASN (vasorin)
- VWA5A (von Willebrand factor A domain containing 5A)
- WIPF3 (WAS/WASL interacting protein family member 3)
- ZBTB41 (zinc finger and BTB domain containing 41)
- ZDBF2 (zinc finger DBF-type containing 2)
- ZKSCAN7 (zinc finger with KRAB and SCAN domains 7)
- ZNF852 (zinc finger protein 852)
- ZNF880 (zinc finger protein 880)

Gene list: PMC8696016-DataSheet2.xlsx-Up-regulated 9-ING-41vsCtrl-Gene Symbol
Study: PMC8696016
